Disease: essential tremor 1
Species: Rattus norvegicus
Database: Rat Genome Database disease ontology annotations
Description: An essential tremor that has material basis in heterozygous mutation in the DRD3 gene on chromosome 3q13.31.
Identifier: DOID:0111428
Synonyms: ETM1; familial essential tremor 1; FET1; Hereditary Essential Tremor, 1
Parent terms: is a autosomal dominant disease; is a essential tremor
Evidence codes: ISO sequence orthology

Genes annotated directly (28):
- Tll2 (tolloid-like 2): ISO from ClinVar PMID:25741868
- Stxbp1 (syntaxin binding protein 1): ISO from ClinVar PMID:25741868
- Trio (trio Rho guanine nucleotide exchange factor): ISO from ClinVar PMID:25741868
- Itpr1 (inositol 1,4,5-trisphosphate receptor, type 1): ISO from ClinVar PMID:25741868
- Wfs1 (wolframin ER transmembrane glycoprotein): ISO from ClinVar PMID:12955714
- Col6a3 (collagen type VI alpha 3 chain): ISO from ClinVar PMID:28492532
- Vps13a (vacuolar protein sorting 13 homolog A): ISO from ClinVar PMID:25741868
- Adcy5 (adenylate cyclase 5): ISO from ClinVar PMID:11310626
- Dhx37 (DEAH-box helicase 37): ISO from ClinVar PMID:28492532
- Abca4 (ATP binding cassette subfamily A member 4): ISO from ClinVar PMID:11017087
- Spg11 (SPG11 vesicle trafficking associated, spatacsin): ISO from ClinVar PMID:19194956
- Morc2 (MORC family CW-type zinc finger 2): ISO from ClinVar PMID:25741868
- Ercc4 (ERCC excision repair 4, endonuclease catalytic subunit): ISO from ClinVar PMID:20221251
- Eya1 (EYA transcriptional coactivator and phosphatase 1): ISO from ClinVar PMID:17576681
- Shank3 (SH3 and multiple ankyrin repeat domains 3): ISO from ClinVar PMID:25741868
- Sptbn2 (spectrin, beta, non-erythrocytic 2): ISO from ClinVar PMID:25741868
- Gli2 (GLI family zinc finger 2): ISO from ClinVar PMID:25741868
- Ebf3 (EBF transcription factor 3): ISO from ClinVar PMID:25741868
- Zfyve26 (zinc finger FYVE-type containing 26): ISO from ClinVar PMID:25741868
- Drd3 (dopamine receptor D3): ISO from CTD; ISO from OMIM; ISO from ClinVar PMID:25741868
- Tspear (thrombospondin-type laminin G domain and EAR repeats): ISO from ClinVar PMID:24033266
- Spop (speckle type BTB/POZ protein): ISO from ClinVar PMID:25741868
- Pnpla6 (patatin like domain 6, lysophospholipase): ISO from ClinVar PMID:24355708
- Th (tyrosine hydroxylase): ISO from ClinVar PMID:20056467
- Atp7b (ATPase copper transporting beta): ISO from ClinVar PMID:25741868
- Magel2 (MAGE family member L2): ISO from ClinVar PMID:28492532
- Atp1a3 (ATPase Na+/K+ transporting subunit alpha 3): ISO from ClinVar PMID:15260953
- Kmt2d (lysine methyltransferase 2D): ISO from ClinVar PMID:28492532

Genes annotated directly: ISO from ClinVar (5):
Aff2, Hcn2, Immt, Pdzd4, Znf865
